ethanolamine kinase activity
Canis lupus familiaris, Gene Ontology annotations

Catalysis of the reaction: ATP + ethanolamine = ADP + 2 H+ + phosphoethanolamine.

Identifier: GO:0004305
Parent terms: is a kinase activity; is a phosphotransferase activity, alcohol group as acceptor
Aspect: molecular function
Evidence codes: IBA biological aspect of ancestor; IEA electronic annotation

Genes annotated directly (4):
- CHKA (choline kinase alpha): enables, IEA; IBA
- CHKB (choline kinase beta): enables, IEA
- ETNK1 (ethanolamine kinase 1): enables, IEA; IBA
- ETNK2 (ethanolamine kinase 2): enables, IEA; IBA
